Gene list: Anastomosis
Species: Homo sapiens
Database: Harmonizome dataset DisGeNET Gene-Disease Associations
Link: https://www.disgenet.org/browser/0/1/0/C0332853
Set type: disease
Association: gene-disease associations curated from genetic association studies
Measurement: genetic association by data aggregation from genome-wide association and other genetic association studies

Genes (151):
CYP27A1, LBR, IRAK3, DPF3, NOD2, CXADR, SELENOP, FLVCR1, KCNK9, VEGFA, KCNK3, CLN3, MLH1, FOXA1, MNT, TCF21, CRP, FLT1, PTGS2, MUC2, AGT, KCNH2, SLC9A2, TP53, PAEP,
SHC4, CFD, S100A4, ACSS2, KCNK5, APC, PTPRF, TMED7-TICAM2, IGF1, PTCRA, CD34, ACTB, TRAM1, NR1I3, SELE, CA5A, ACAD8, ESAM, PLXNB1, BECN1, ABCB4, NOS2, TRAF4, EGF, GEM,
NR3C2, SMARCA1, CD38, ACCS, PLXNA2, CDX2, TMED7, FBN2, DUSP6, CASP3, SPN, CASP1, PSAT1, ALB, HSPA4, IL6, F10, TGFB1, CFTR, F2, HIF1A, NGF, VEGFD, TICAM2, TNF,
CALB2, MTFMT, PLA2G15, RGS6, FGF2, LMNA, SST, ARSA, MMP9, TAPBP, TRIM13, PSMC5, PLG, ACSBG1, TAT, RNF213, ARR3, VWF, F11, IL10, BTBD8, TWIST1, NFE2, RAF1, MMEL1,
GJB1, EMD, CORO7, SLC15A1, RAPH1, NPEPPS, ABCB6, MPO, SKP2, CXCL10, CASR, ERAS, TLR4, EPO, SPG7, MPI, ABCB11, MDFIC, PROS1, MMD, FGF1, PYCARD, IFNG, SLC9A3, FGFR1,
RIOX1, MMP2, CHD7, DES, RIOX2, TJP1, TLR9, PRKAR1A, IL1B, IL1RN, IL13, MMP1, ZHX2, SYP, ACHE, VLDLR, F3, GCG, KLK3, PLAG1, MTHFR, STS, MSH2, HMOX1, RUNX3,
TUBE1
